Pathway: TYSND1 cleaves peroxisomal proteins
Species: Rattus norvegicus
Database: Reactome, Enrichment Map gene sets
Identifier: R-RNO-9033500.1
Note: members projected from human orthologs

Genes (1):
- Tysnd1 (trypsin like peroxisomal matrix peptidase 1)
